Gene list: TRAF6
Species: Homo sapiens
Database: Enrichr library BioPlex 2017
Set type: proteins that physically interact with the named protein or belong to its complex
Resource: http://bioplex.hms.harvard.edu/

Genes (10):
COG6 DEUP1 EDA2R EMILIN1 IRAK2 PSMC5 SNAP29 TRAF1 TRAF2 WASHC3
